Gene set: Nevo syndrome
Species: Homo sapiens
Database: Enrichr library Rare Diseases GeneRIF Gene Lists
Set type: genes associated with a disease
Resource: https://www.ncbi.nlm.nih.gov/gene/about-generif

Genes (13):
COQ2, RAPSN, COLQ, KIRREL1, NPHS2, WT1, CHRNE, CD2AP, ACTN4, PLCE1, PDSS2, LAMB2, NPHS1
